GO term: retrograde trans-synaptic signaling by trans-synaptic protein complex
Species: Homo sapiens
Database: Gene Ontology annotations
Description: Cell-cell signaling from postsynapse to presynapse, across the synaptic cleft, mediated by trans-synaptic protein complex.
Identifier: GO:0098942
Parent terms: is a retrograde trans-synaptic signaling; is a trans-synaptic signaling by trans-synaptic complex
Aspect: biological process
Evidence codes: EXP inferred from experiment; IDA direct assay; IEA electronic annotation

Genes annotated directly (4):
- CADM1 (cell adhesion molecule 1): involved in, IEA
- FARP1 (FERM, ARH/RhoGEF and pleckstrin domain protein 1): involved in, IEA
- DAG1 (dystroglycan 1): involved in, IEA
- TENM2 (teneurin transmembrane protein 2): involved in, EXP (occurs in hippocampal formation) PMID:21724987; IDA (occurs in hippocampal formation) PMID:21724987
